protein localization to organelle (GO:0033365)
Homo sapiens, miEAA, GO Annotations indirect mature

microRNAs (61):
- hsa-miR-484
- hsa-miR-129-5p
- hsa-miR-7154-5p
- hsa-miR-545-5p
- hsa-miR-520g-3p
- hsa-miR-433-3p
- hsa-miR-569
- hsa-miR-127-5p
- hsa-miR-103a-2-5p
- hsa-miR-6804-5p
- hsa-miR-92a-3p
- hsa-miR-4659b-3p
- hsa-miR-15b-3p
- hsa-miR-6716-5p
- hsa-miR-877-3p
- hsa-miR-8055
- hsa-miR-29c-3p
- hsa-miR-513c-3p
- hsa-miR-122-5p
- hsa-miR-3973
- hsa-miR-6504-3p
- hsa-miR-513a-3p
- hsa-miR-432-5p
- hsa-miR-197-5p
- hsa-miR-548av-5p
- hsa-miR-4438
- hsa-miR-6818-3p
- hsa-miR-6755-5p
- hsa-miR-615-3p
- hsa-miR-335-5p
- hsa-miR-4659a-3p
- hsa-miR-7151-3p
- hsa-miR-192-5p
- hsa-miR-6864-3p
- hsa-miR-92b-3p
- hsa-miR-450a-1-3p
- hsa-miR-222-3p
- hsa-miR-548k
- hsa-miR-3672
- hsa-miR-26b-5p
- hsa-miR-186-5p
- hsa-miR-647
- hsa-miR-520h
- hsa-miR-376c-3p
- hsa-miR-222-5p
- hsa-miR-887-5p
- hsa-miR-32-5p
- hsa-miR-3122
- hsa-miR-6875-3p
- hsa-miR-3913-5p
- hsa-miR-382-5p
- hsa-miR-6807-5p
- hsa-miR-6513-5p
- hsa-miR-10a-5p
- hsa-miR-8054
- hsa-miR-548m
- hsa-miR-3606-3p
- hsa-miR-377-3p
- hsa-miR-3132
- hsa-miR-329-5p
- hsa-miR-4650-3p
